Organism: Macaca mulatta
Source: Gene Ontology annotations
Aspect: molecular function
Evidence codes: IBA biological aspect of ancestor; IEA electronic annotation

Genes annotated directly (1):
- AMT: enables, IBA; IEA

GO term: aminomethyltransferase activity
Catalysis of the reaction: N(6)-[(R)-S(8)-aminomethyldihydrolipoyl]-L-lysyl-[protein] + (6S)-5,6,7,8-tetrahydrofolate = N(6)-[(R)-dihydrolipoyl]-L-lysyl-[protein] + (6R)-5,10-methylene-5,6,7,8-tetrahydrofolate + NH4+.
Identifier: GO:0004047
Parent terms: is a hydroxymethyl-, formyl- and related transferase activity
